Favorable prognostic genes in Colon Adenocarcinoma (TCGA)
Homo sapiens, Human Protein Atlas

Genes (187):
- ABCD3 (ATP binding cassette subfamily D member 3): (potential, p 9.32e-9)
- ABCF1: (potential, p 7.20e-5)
- ACADSB: (potential, p 5.02e-4)
- ACOX3: (potential, p 3.30e-4)
- ACTG1: (potential, p 4.95e-4)
- ADAM9: (potential, p 5.47e-4)
- ADH6: (potential, p 7.46e-4)
- AHCYL1: (potential, p 1.85e-4)
- ALDH2: (potential, p 8.20e-4)
- ALG9: (potential, p 2.86e-5)
- AMD1: (potential, p 4.73e-4)
- AMIGO1: (potential, p 4.97e-4)
- ANO7: (potential, p 9.25e-4)
- ARFIP1: (potential, p 4.61e-5)
- ARHGAP27: (potential, p 3.33e-4)
- ATOH1: (potential, p 6.91e-4)
- ATP13A2 (ATPase cation transporting 13A2): (potential, p 9.61e-4)
- ATP5F1A: (potential, p 6.03e-4)
- ATP8B1: (potential, p 8.40e-4)
- B3GNT7 (UDP-GlcNAc:betaGal beta-1,3-N-acetylglucosaminyltransferase 7): (potential, p 6.70e-4)
- BCL10: (potential, p 4.80e-5)
- CAPN7: (potential, p 3.97e-4)
- CAPZA1: (potential, p 1.71e-4)
- CC2D1B: (potential, p 5.75e-5)
- CCDC149 (coiled-coil domain containing 149): (potential, p 6.69e-4)
- CCL28: (potential, p 9.38e-4)
- CCNG1: (potential, p 1.76e-4)
- CDC42 (cell division cycle 42): (potential, p 6.82e-4)
- CDS1: (potential, p 5.11e-4)
- CLINT1: (potential, p 3.80e-4)
- CMPK1: (potential, p 4.00e-4)
- CNOT6L (CCR4-NOT transcription complex subunit 6 like): (potential, p 8.61e-4)
- COPS4: (potential, p 3.77e-4)
- COQ2: (potential, p 8.83e-5)
- COX6A1: (potential, p 6.23e-4)
- CPT2: (potential, p 9.04e-6)
- CTPS1: (potential, p 1.28e-4)
- CTTNBP2NL: (potential, p 2.46e-4)
- CYB5A: (potential, p 6.47e-4)
- DCPH1: (validated, p 9.87e-4)
- DDAH1: (potential, p 2.19e-4)
- DDOST: (potential, p 1.07e-4)
- DHPS: (potential, p 3.34e-4)
- DHX15: (potential, p 8.79e-4)
- DMAP1: (potential, p 9.75e-4)
- DNAI4: (potential, p 8.70e-4)
- DRAM2: (potential, p 1.58e-4)
- DSC2: (validated, p 6.39e-4)
- ELAC1 (elaC ribonuclease Z 1): (potential, p 3.75e-4)
- ELOVL6: (potential, p 3.94e-4)
- ENOSF1: (potential, p 5.27e-4)
- ERI1: (potential, p 2.17e-4)
- ESCO2: (potential, p 9.95e-5)
- EVI5 (ecotropic viral integration site 5): (potential, p 5.30e-4)
- FASTKD2: (potential, p 1.27e-4)
- FBXL5: (potential, p 2.22e-4)
- FDFT1: (potential, p 7.44e-4)
- FUBP1: (potential, p 9.41e-4)
- FZD3: (potential, p 7.68e-5)
- GALK1: (potential, p 5.19e-4)
- GALNT7 (polypeptide N-acetylgalactosaminyltransferase 7): (potential, p 1.55e-4)
- GCLM: (potential, p 6.29e-4)
- GIPC2: (potential, p 6.44e-7)
- GNAI3: (potential, p 3.29e-4)
- GPBP1L1: (potential, p 8.39e-5)
- GRAMD4: (potential, p 5.14e-4)
- GRSF1: (potential, p 4.17e-5)
- GSR: (potential, p 2.04e-4)
- GTF2B: (potential, p 3.26e-4)
- GTF2E2: (potential, p 8.63e-4)
- HDAC3: (potential, p 7.04e-4)
- HECTD1: (potential, p 2.39e-4)
- HEPACAM2: (potential, p 4.74e-4)
- HERC3: (potential, p 6.65e-5)
- HES1: (potential, p 5.50e-4)
- HOOK1: (validated, p 8.68e-5)
- HSPA9: (potential, p 8.25e-4)
- IARS2: (potential, p 6.59e-4)
- IDH2: (potential, p 3.83e-4)
- JPT1: (potential, p 7.89e-4)
- KDM1A (lysine demethylase 1A): (potential, p 6.70e-4)
- KIF13B: (potential, p 5.63e-4)
- KPNA2: (potential, p 5.31e-4)
- KYAT3: (potential, p 4.52e-4)
- LARS2: (validated, p 1.47e-4)
- LEPROTL1: (potential, p 3.28e-4)
- LETM1: (potential, p 5.62e-4)
- LIPT2: (potential, p 1.69e-4)
- LOC122455342: (potential, p 2.57e-4)
- LRPAP1: (potential, p 6.43e-4)
- LRRC40: (potential, p 3.35e-4)
- LYPD6: (validated, p 7.22e-4)
- MAGI3 (membrane associated guanylate kinase, WW and PDZ domain containing 3): (potential, p 8.00e-4)
- ME2: (potential, p 5.70e-4)
- MED18: (potential, p 4.99e-4)
- MFN2: (potential, p 8.00e-4)
- MFSD2A: (potential, p 1.75e-4)
- MMAA: (potential, p 7.70e-4)
- MOCOS: (potential, p 9.44e-4)
- MRPL20 (mitochondrial ribosomal protein L20): (potential, p 5.78e-4)
- MRPL37 (mitochondrial ribosomal protein L37): (potential, p 1.70e-4)
- MRPL58: (potential, p 1.47e-4)
- MRPS7: (potential, p 4.62e-4)
- MTUS1: (potential, p 1.49e-4)
- MYCBP: (potential, p 2.51e-4)
- N4BP2: (potential, p 6.39e-5)
- NAT1: (potential, p 1.22e-6)
- NAT2: (potential, p 2.76e-4)
- NDC1: (potential, p 3.06e-5)
- NEURL1: (potential, p 1.04e-4)
- NGLY1: (potential, p 3.81e-5)
- NPEPPS: (potential, p 3.84e-4)
- NSF: (potential, p 5.87e-4)
- NUDT9: (potential, p 4.43e-4)
- ORC1: (potential, p 2.05e-4)
- PACRGL: (potential, p 8.42e-4)
- PBK: (potential, p 6.32e-4)
- PC: (potential, p 8.68e-4)
- PCK2 (phosphoenolpyruvate carboxykinase 2, mitochondrial): (potential, p 6.62e-4)
- PDSS1: (potential, p 5.60e-4)
- PEDS1-UBE2V1: (potential, p 2.64e-4)
- PGCKA1: (potential, p 5.21e-4)
- PGM2: (potential, p 2.78e-5)
- PI4K2B: (potential, p 1.18e-4)
- PLEKHA6: (potential, p 5.29e-4)
- PPA2: (potential, p 8.48e-4)
- PPARGC1A: (potential, p 3.39e-4)
- PPP5C: (potential, p 7.49e-4)
- PRPF38A: (potential, p 6.83e-4)
- PSMB2: (potential, p 6.59e-5)
- PSMB5: (potential, p 9.63e-5)
- PSMD6: (potential, p 7.24e-4)
- PUDP: (potential, p 3.55e-4)
- RAB11FIP4: (potential, p 8.74e-4)
- RAB9A: (potential, p 1.32e-4)
- RER1: (potential, p 1.19e-4)
- RFT1: (potential, p 5.08e-4)
- RIPK3: (potential, p 3.60e-4)
- SCP2 (sterol carrier protein 2): (potential, p 3.31e-4)
- SFPQ: (potential, p 5.32e-5)
- SH2D4A: (potential, p 4.37e-4)
- SHQ1: (potential, p 5.70e-4)
- SLC25A3: (potential, p 9.58e-4)
- SLC35B1: (potential, p 1.92e-5)
- SLC4A4: (potential, p 9.95e-4)
- SMAP1: (potential, p 6.87e-4)
- SNRNP40: (potential, p 1.79e-4)
- SNX7: (potential, p 3.21e-4)
- SORT1: (potential, p 2.02e-5)
- SPA17: (potential, p 5.52e-4)
- SSX2IP: (potential, p 1.87e-4)
- STXBP3: (potential, p 5.23e-5)
- SUCLG2 (succinate-CoA ligase GDP-forming subunit beta): (potential, p 2.22e-5)
- SULT1B1: (potential, p 3.72e-4)
- TAF13: (potential, p 5.32e-5)
- TBC1D30: (potential, p 3.68e-4)
- TCIM: (potential, p 1.92e-5)
- TEFM: (potential, p 4.34e-4)
- TINAGL1 (tubulointerstitial nephritis antigen like 1): (potential, p 9.19e-4)
- TMEM165: (potential, p 9.94e-4)
- TMEM59: (potential, p 6.06e-4)
- TMEM61: (potential, p 8.35e-4)
- TMEM70: (potential, p 2.98e-4)
- TPSG1: (potential, p 5.03e-4)
- TTC39A: (potential, p 5.25e-4)
- TUBA1C: (potential, p 9.95e-4)
- TXN2: (potential, p 5.57e-4)
- TXNDC12: (potential, p 9.68e-4)
- TXNL1: (potential, p 4.73e-4)
- UBD (ubiquitin like modifier D): (potential, p 3.67e-4)
- UBE2D2 (ubiquitin conjugating enzyme E2 D2): (potential, p 7.65e-5)
- UBE2N: (potential, p 4.46e-5)
- UBXN8 (UBX domain protein 8): (potential, p 9.67e-4)
- UFD1: (potential, p 8.95e-4)
- UGT2B7: (potential, p 3.08e-5)
- UQCRFS1: (potential, p 1.97e-4)
- USP53: (potential, p 5.00e-6)
- USP9X (ubiquitin specific peptidase 9 X-linked): (potential, p 8.89e-4)
- UTP18: (potential, p 4.83e-4)
- WDR1: (potential, p 3.18e-4)
- WNT4 (Wnt family member 4): (potential, p 4.32e-4)
- WNT5A: (potential, p 5.93e-4)
- XBP1 (X-box binding protein 1): (potential, p 5.27e-4)
- XPO7: (potential, p 1.29e-4)
- ZMPSTE24 (zinc metallopeptidase STE24): (potential, p 1.91e-4)
- ZNF207 (zinc finger protein 207): (potential, p 8.69e-4)
- ZYG11B: (potential, p 9.09e-4)
